Platelet Function Tests (part 3 of 3)
Homo sapiens, Enrichr library PhenGenI Association 2021

Set type: genes mapped to variants associated with a trait
Resource: https://www.ncbi.nlm.nih.gov/gap/phegeni

Genes, continued:
PRR5L PRRC1 PRRC2A PRRX1 PRSS35 PRSS55 PRTFDC1 PRTG PRUNE2 PSAT1 PSAT1P4 PSD3 PSD4 PSG2 PSG5 PSG8 PSMA2P3 PSMA7P1 PSMB1 PSMC1P11 PSMC1P12 PSMC1P3 PSMC6P2 PSMD12 PSMD13
PSMD14 PSMD6 PSME2 PSME2P1 PSME2P2 PSME3IP1P1 PSORS1C1 PSPC1P2 PSTPIP2 PTBP2 PTCH1 PTCHD4 PTDSS1 PTER PTGER2 PTGER3 PTGER4 PTGFR PTGIS PTGS1 PTGS2 PTHLH PTMAP2 PTMAP3 PTMAP5
PTMAP6 PTMAP8 PTP4A1 PTP4A1P3 PTP4A1P4 PTP4A2 PTPDC1 PTPN1 PTPN12 PTPRA PTPRB PTPRD PTPRD-DT PTPRG PTPRJ PTPRK PTPRM PTPRN PTPRN2 PTPRS PTPRT PTPRU PUM3 PURPL PUS1
PUS7 PUS7P1 PVT1 PWRN2 PWRN3 PWWP2AP1 PXDC1 PXDN PXDNL PXK PYCR3 PYDC2 PYGB PYGL PYROXD2 QKI QPCT QPCTL QRFP QRFPR QRICH1 QRSL1P2 QSOX1 QTMAN QTRT2
R3HDM2P2 RAB11A RAB11B RAB11FIP2 RAB11FIP5 RAB12 RAB1A RAB1B RAB20 RAB23 RAB27B RAB2A RAB31 RAB38 RAB3C RAB3D RAB3IP RAB40B RAB4A RAB5A RAB5CP2 RAB9BP1 RABEP1 RABEPK RABGAP1L
RABGGTB RABL6 RAC1P1 RAC1P2 RAC1P6 RAC2 RAD18 RAD23BP1 RAD23BP2 RAD51B RAET1G RAG1 RAI14 RALGAPA2 RALGPS2 RALYL RAMP3 RANP6 RANP7 RAP1B RAP1GAP2 RAP1GDS1 RAPGEF1 RAPGEF2 RAPGEF4-AS1
RAPGEF5 RARB RARS1 RASA3 RASAL1 RASEF RASGEF1A RASGEF1B RASGRF1 RASGRF2 RASL11B RASSF2 RASSF3 RAVER2 RBBP4P2 RBBP4P3 RBBP4P6 RBBP8NL RBCK1 RBFADN RBFOX1 RBFOX3 RBM11 RBM19 RBM20
RBM22P1 RBM24 RBM26 RBM43 RBM43P1 RBM47 RBM48P1 RBM8A RBMS3 RBMS3-AS3 RBMX2P4 RBMXL2 RBMXP1 RBP5 RBPJ RBPMSLP RCC2P7 RCHY1 RCL1 RCN1 RCOR3 RCSD1 RD3 RDH14 RDX
REC8 RECQL REG3G REG4 RELN RERG RESF1 RESP18 REV3L REXO1L6P RFC1 RFC3P1 RFC5 RFESDP1 RFLNA RFLNB RFPL1 RFPL4AP5 RFPL4AP6 RFPL4B RFTN1 RFX3 RFX4 RFXAP RGL3
RGPD4 RGPD4-DT RGS1 RGS10 RGS11 RGS17 RGS18 RGS21 RGS22 RGS3 RGS4 RGS5 RGS6 RGS7 RGS7BP RGS8 RHBDF1 RHBDF1P1 RHBDF2 RHCG RHEX RHOB RHOBTB1 RHOH RHOJ
RIC3 RICTOR RIDA RIMBP2 RIMS1 RIMS2 RIN2 RIN3 RIOK3P1 RIOX2 RIPK2 RIPK4 RIT2 RLN2 RMC1 RMDN2 RMDN2-AS1 RMDN3 RMP64 RMST RN7SK RN7SKP10 RN7SKP2 RNA5-8SP7 RNA5SP102
RNA5SP105 RNA5SP108 RNA5SP109 RNA5SP112 RNA5SP114 RNA5SP125 RNA5SP133 RNA5SP144 RNA5SP156 RNA5SP166 RNA5SP169 RNA5SP170 RNA5SP171 RNA5SP173 RNA5SP188 RNA5SP189 RNA5SP196 RNA5SP198 RNA5SP208 RNA5SP215 RNA5SP220 RNA5SP224 RNA5SP225 RNA5SP228 RNA5SP23
RNA5SP231 RNA5SP234 RNA5SP235 RNA5SP236 RNA5SP259 RNA5SP269 RNA5SP271 RNA5SP272 RNA5SP277 RNA5SP279 RNA5SP28 RNA5SP287 RNA5SP291 RNA5SP293 RNA5SP30 RNA5SP308 RNA5SP325 RNA5SP326 RNA5SP331 RNA5SP337 RNA5SP345 RNA5SP347 RNA5SP348 RNA5SP353 RNA5SP356
RNA5SP36 RNA5SP374 RNA5SP38 RNA5SP396 RNA5SP397 RNA5SP400 RNA5SP404 RNA5SP428 RNA5SP430 RNA5SP431 RNA5SP433 RNA5SP438 RNA5SP450 RNA5SP472 RNA5SP484 RNA5SP486 RNA5SP489 RNA5SP490 RNA5SP56 RNA5SP62 RNA5SP69 RNA5SP73 RNA5SP75 RNA5SP76 RNA5SP82
RNA5SP87 RNA5SP93 RNA5SP94 RNASE1 RNASE11 RNASE2 RNASE2CP RNASE7 RNASE8 RNASEH2B-AS1 RND3 RNF111 RNF112 RNF121 RNF125 RNF141 RNF144A RNF144B RNF152 RNF166 RNF168 RNF180 RNF182 RNF19A RNF213
RNF220 RNF2P1 RNF31 RNF32-DT RNF39 RNF43 RNF5P1 RNGTT RNLS RNPC3P1 RNPEPL1 RNPS1P1 RNU1-14P RNU1-15P RNU105C RNU4-3P RNU4-7P RNU4ATAC2P RNU5E-7P RNU6-1 RNU6-14P RNU6-16P RNU6-21P RNU6-26P RNU6-34P
RNU6-35P RNU6-36P RNU6-58P RNU6-63P RNU6-67P RNU6-72P RNU6-75P RNU6ATAC RNU6ATAC5P RNU7-14P RNU7-22P RNU7-2P RNU7-34P RNU7-51P RNU7-65P RNU7-82P RNU7-88P RNY1P5 RNY1P8 RNY4P1 RNY4P16 RNY4P18 RNY4P21 RNY4P22 RNY5P3
RNY5P4 RNY5P9 RO60 ROBO1 ROBO2 ROCK2 ROR1 ROR1-AS1 ROR2 RORA RORB ROS1 RP1 RP1L1 RPA1 RPA2P2 RPAP1 RPAP3 RPE65 RPF2P2 RPH3AL RPIAP1 RPL10AP13 RPL10AP3 RPL10AP7
RPL10AP9 RPL10L RPL10P1 RPL10P13 RPL12P10 RPL12P11 RPL12P17 RPL12P2 RPL12P23 RPL12P24 RPL12P34 RPL12P36 RPL12P39 RPL12P4 RPL12P40 RPL12P7 RPL13AP10 RPL13AP15 RPL13AP22 RPL13AP25 RPL13AP7 RPL13AP9 RPL13P11 RPL13P14 RPL14P1
RPL15P15 RPL15P16 RPL15P2 RPL15P21 RPL15P22 RPL15P3 RPL15P4 RPL15P5 RPL15P9 RPL17P10 RPL17P14 RPL17P19 RPL17P2 RPL17P25 RPL17P29 RPL17P30 RPL17P32 RPL17P33 RPL17P34 RPL17P35 RPL17P37 RPL17P4 RPL17P41 RPL17P43 RPL17P45
RPL18AP17 RPL18AP6 RPL18P1 RPL18P13 RPL18P4 RPL18P6 RPL18P7 RPL18P8 RPL18P9 RPL19P11 RPL19P13 RPL19P15 RPL19P7 RPL19P8 RPL21P102 RPL21P103 RPL21P106 RPL21P110 RPL21P112 RPL21P117 RPL21P119 RPL21P126 RPL21P16 RPL21P17 RPL21P2
RPL21P29 RPL21P35 RPL21P36 RPL21P39 RPL21P41 RPL21P42 RPL21P43 RPL21P44 RPL21P46 RPL21P47 RPL21P48 RPL21P55 RPL21P59 RPL21P61 RPL21P62 RPL21P64 RPL21P65 RPL21P67 RPL21P69 RPL21P7 RPL21P70 RPL21P71 RPL21P72 RPL21P75 RPL21P80
RPL21P93 RPL21P98 RPL21P99 RPL22P13 RPL22P7 RPL22P8 RPL23AP20 RPL23AP22 RPL23AP29 RPL23AP38 RPL23AP39 RPL23AP44 RPL23AP46 RPL23AP54 RPL23AP56 RPL23AP57 RPL23AP59 RPL23AP71 RPL23AP8 RPL23P3 RPL23P5 RPL23P9 RPL24P2 RPL26P17 RPL26P21
RPL26P26 RPL26P28 RPL26P31 RPL26P32 RPL26P5 RPL27AP2 RPL27AP3 RPL27P2 RPL28P1 RPL28P4 RPL29P12 RPL29P13 RPL29P17 RPL29P18 RPL29P19 RPL29P26 RPL29P27 RPL29P29 RPL29P32 RPL29P4 RPL29P5 RPL29P8 RPL30P10 RPL30P6 RPL30P8
RPL30P9 RPL31P12 RPL31P13 RPL31P15 RPL31P17 RPL31P18 RPL31P29 RPL31P31 RPL31P32 RPL31P35 RPL31P37 RPL31P39 RPL31P4 RPL31P41 RPL31P42 RPL31P43 RPL31P44 RPL31P48 RPL31P5 RPL31P55 RPL31P56 RPL31P59 RPL31P9 RPL32P14 RPL32P19
RPL32P20 RPL32P25 RPL32P28 RPL32P31 RPL32P34 RPL32P8 RPL32P9 RPL34-DT RPL34P27 RPL34P3 RPL34P8 RPL35AP RPL35AP15 RPL35AP19 RPL35AP20 RPL35AP21 RPL35AP22 RPL35AP30 RPL35AP35 RPL35AP7 RPL35P3 RPL35P4 RPL35P5 RPL35P6 RPL35P8
RPL36AP10 RPL36AP18 RPL36AP21 RPL36AP24 RPL36AP25 RPL36AP26 RPL36AP28 RPL36AP31 RPL36AP35 RPL36AP40 RPL36AP49 RPL36AP6 RPL36P1 RPL36P14 RPL36P2 RPL37P10 RPL37P21 RPL37P4 RPL37P6 RPL37P8 RPL38 RPL38P1 RPL39P10 RPL39P13 RPL39P17
RPL39P23 RPL39P25 RPL39P27 RPL39P30 RPL39P33 RPL39P38 RPL39P41 RPL3P4 RPL3P6 RPL3P8 RPL4P5 RPL5P15 RPL5P17 RPL5P19 RPL5P20 RPL5P22 RPL5P26 RPL5P28 RPL5P35 RPL5P6 RPL5P7 RPL6P11 RPL6P13 RPL6P14 RPL6P16
RPL6P17 RPL6P18 RPL6P2 RPL6P25 RPL6P5 RPL7AP12 RPL7AP13 RPL7AP14 RPL7AP18 RPL7AP21 RPL7AP23 RPL7AP28 RPL7AP4 RPL7AP40 RPL7AP50 RPL7AP56 RPL7AP57 RPL7AP61 RPL7AP64 RPL7AP73 RPL7AP8 RPL7L1P4 RPL7L1P8 RPL7P10 RPL7P12
RPL7P13 RPL7P20 RPL7P23 RPL7P27 RPL7P28 RPL7P35 RPL7P36 RPL7P37 RPL7P43 RPL7P45 RPL7P51 RPL7P59 RPL7P6 RPL7P61 RPL8P3 RPL9 RPL9P13 RPL9P19 RPL9P21 RPL9P23 RPLP0P1 RPLP0P7 RPLP0P9 RPLP1 RPP40P2
RPS10P10 RPS10P12 RPS10P14 RPS10P24 RPS10P29 RPS10P5 RPS11P1 RPS12P10 RPS12P24 RPS14P7 RPS14P8 RPS15A RPS15AP14 RPS15AP22 RPS15AP27 RPS15AP3 RPS15AP30 RPS15AP34 RPS15P1 RPS15P6 RPS15P8 RPS16P3 RPS17P1 RPS17P11 RPS17P12
RPS17P15 RPS17P2 RPS17P6 RPS18P1 RPS18P10 RPS18P12 RPS18P13 RPS18P2 RPS18P3 RPS19P3 RPS19P5 RPS19P6 RPS20P1 RPS20P10 RPS20P12 RPS20P25 RPS20P3 RPS20P30 RPS20P32 RPS20P6 RPS21P8 RPS23P3 RPS23P5 RPS24P4 RPS24P5
RPS25P5 RPS26P13 RPS26P30 RPS26P33 RPS26P37 RPS26P39 RPS26P51 RPS26P52 RPS26P7 RPS27AP11 RPS27AP14 RPS27AP16 RPS27AP4 RPS27AP8 RPS27P10 RPS27P20 RPS27P21 RPS27P22 RPS27P24 RPS27P27 RPS27P3 RPS27P4 RPS28P5 RPS29P1 RPS29P25
RPS29P26 RPS2P1 RPS2P11 RPS2P12 RPS2P21 RPS2P24 RPS2P25 RPS2P27 RPS2P3 RPS2P31 RPS2P38 RPS2P46 RPS2P48 RPS2P6 RPS2P9 RPS3AP1 RPS3AP10 RPS3AP23 RPS3AP26 RPS3AP42 RPS3AP46 RPS3AP5 RPS3AP52 RPS3AP54 RPS3AP6
RPS3AP9 RPS4XP11 RPS4XP12 RPS4XP15 RPS4XP3 RPS4XP4 RPS5P2 RPS5P6 RPS6KA2 RPS6KA5 RPS6P10 RPS6P12 RPS6P13 RPS6P14 RPS6P15 RPS6P20 RPS6P21 RPS6P4 RPS7 RPS7P4 RPS7P5 RPS7P6 RPS7P7 RPS8P3 RPS8P8
RPSAP1 RPSAP10 RPSAP11 RPSAP12 RPSAP19 RPSAP20 RPSAP23 RPSAP24 RPSAP29 RPSAP32 RPSAP34 RPSAP37 RPSAP39 RPSAP40 RPSAP44 RPSAP49 RPSAP52 RPSAP54 RPTOR RRAGD RREB1 RRM2 RRP1 RRP15 RRS1
RSL24D1P2 RSL24D1P7 RSL24D1P8 RSL24D1P9 RSPH3 RSPO2 RSPO4 RSU1P1 RSU1P2 RTEL1 RTEL1-TNFRSF6B RTEL1P1 RTF1 RTKN RTN1 RTN4 RTN4RL1 RTRAF RUFY1 RUNX1T1 RUNX2 RWDD2A RWDD4 RWDD4P2 RXFP2
RXRA RYBP RYR2 RYR3 S100A11P4 S100A12 S100A5 S100A6 S100A7P1 S100A7P3 S100A8 S1PR1 SAA1 SAA2-SAA4 SAA4 SACK1A SACK1G SACS SACS-AS1 SAFB SALL1 SALL2 SALL3 SALL4P1 SALL4P5
SAMD12 SAMD12-AS1 SAMD3 SAMD4A SAMD5 SAMHD1 SAMMSON SAMSN1-AS1 SAP30L SAR1AP3 SARS1 SASH1 SATB1 SATB1-AS1 SATB2 SATB2-AS1 SAXO6 SBF1P1 SBSN SCAF8 SCAI SCARB1 SCARNA15 SCCPDH SCD
SCD5 SCEL SCG2 SCGN SCHIP1 SCHLAP1 SCIMP SCIN SCLY SCMH1 SCML4 SCN2A SCN3A SCN7A SCNN1B SCOC SCP2D1 SCUBE1 SCUBE3 SDC2 SDE2 SDHCP1 SDHCP3 SDK1 SDK2
SEC11C SEC14L2 SEC16B SEC23IP SEC61A2 SEC61B SEC61G SEC63P2 SEH1L SEL1L SEL1L3 SELENOM SELENOV SELL SELP SEM1P1 SEMA3A SEMA3C SEMA3E SEMA4D SEMA4F SEMA5A SEMA6A SEMA6D SENP6
SEPHS1P2 SEPHS1P6 SEPSECS SEPSECS-DT SEPTIN2P1 SEPTIN3 SEPTIN5 SEPTIN7 SERF1AP1 SERINC2 SERP2 SERPINA1 SERPINA11 SERPINA13P SERPINA2 SERPINA6 SERPINA9 SERPINB5 SERPINB6 SERPINB8 SERPINB9 SERPINE1 SERPING1 SERPINH1 SERPINI1
SESN3 SETBP1 SETD3 SETD9 SETDB2 SETP14 SETP2 SEZ6L SF3B3 SFMBT2 SFR1 SFRP2 SFRP4 SFTA1P SFXN4 SGCD SGCG SGCZ SGIP1 SGK1 SGK2 SGMS1 SGMS2 SGSM3 SH2B2
SH2D4A SH2D7 SH3BGRL2 SH3BP4 SH3D19 SH3GL2 SH3GL3 SH3GLB1 SH3PXD2A SH3RF1 SH3RF3 SH3TC1 SHB SHE SHH SHISA6 SHISA9 SHISAL1 SHLD1 SHOC1 SHROOM3 SHTN1 SI SIGLEC14 SIGLEC15
SIGLEC28P SIGLEC29P SILC1 SIPA1L1 SIPA1L2 SIRPA SIRPB1 SIRPB2 SIRPB3P SIRT6 SKA1 SKAP1 SKIL SKINT1L SKOR2 SKP1P1 SKP1P2 SLA SLC10A2 SLC10A6 SLC12A1 SLC12A3 SLC12A8 SLC14A1 SLC14A2
SLC15A1 SLC15A2 SLC15A4 SLC15A5 SLC16A12 SLC16A12-AS1 SLC16A14P1 SLC16A6 SLC16A7 SLC16A9 SLC17A1 SLC17A3 SLC18B1 SLC19A4P SLC1A1 SLC1A2 SLC1A3 SLC1A5 SLC1A6 SLC1A7 SLC22A11 SLC22A23 SLC22A24 SLC22A8 SLC24A2
SLC24A3 SLC25A11 SLC25A15P3 SLC25A1P5 SLC25A21 SLC25A24 SLC25A36 SLC25A38P1 SLC25A3P3 SLC25A4 SLC25A46 SLC25A5P2 SLC25A5P3 SLC25A5P8 SLC25A5P9 SLC25A6P2 SLC25A6P5 SLC26A7 SLC26A8 SLC26A9 SLC27A6 SLC28A1 SLC28A3 SLC29A3 SLC2A1-DT
SLC2A10 SLC2A13 SLC2A3 SLC2A5 SLC2A9 SLC30A1 SLC30A8 SLC31A1 SLC34A2 SLC35A4 SLC35B3 SLC35F2 SLC35F3 SLC35F4 SLC36A4 SLC37A1 SLC38A1 SLC38A4 SLC38A7 SLC39A10 SLC39A11 SLC39A12 SLC39A8 SLC3A2 SLC44A1
SLC44A3 SLC44A4 SLC45A1 SLC45A3 SLC46A2 SLC4A1APP1 SLC4A1APP2 SLC4A4 SLC4A8 SLC5A10 SLC5A12 SLC5A7 SLC60A2 SLC61A1 SLC6A1 SLC6A1-AS1 SLC6A15 SLC6A2 SLC6A20 SLC6A3 SLC6A6 SLC6A6P1 SLC6A7 SLC7A11 SLC7A5
SLC7A7 SLC7A8 SLC7A9 SLC8A1 SLC8A1-AS1 SLC8A3 SLC8B1 SLC9A3 SLC9A7P1 SLC9A9 SLCO1A2 SLCO1B1 SLCO1C1 SLCO2A1 SLCO3A1 SLCO4C1 SLFN13 SLIT1 SLIT2 SLIT3 SLITRK1 SLITRK3 SLITRK5 SLITRK6 SLPI
SLTM SLX4IP SLX9 SMAD1 SMAD3 SMAD9 SMARCA2 SMARCE1P2 SMARCE1P3 SMARCE1P4 SMARCE1P5 SMC2 SMC3 SMC6 SMCO2 SMCO4 SMG5 SMG7 SMG9 SMIM11P1 SMIM14 SMIM17 SMIM2-AS1 SMIM20 SMIM21
SMIM23 SMIM30 SMLR1 SMOC1 SMOC2 SMOX SMPD3 SMPD4P2 SMTN SMU1 SMUG1P1 SMYD3 SNAP25-AS1 SNAP91 SNAPC4 SNCA SND1 SNHG10 SNHG16 SNHG20 SNHG21 SNHG8 SNORA38 SNORA38B SNORA58
SNORA66 SNORA80B SNORD115-10 SNORD117 SNORD123 SNORD125 SNORD138 SNORD1A SNORD3F SNORD3P3 SNORD93 SNPH SNRNP200 SNRNP40 SNRPA SNRPB2 SNRPD2P1 SNRPEP5 SNRPEP6 SNRPEP8 SNRPF SNRPGP4 SNRPGP6 SNRPN SNTB1
SNTG1 SNTN SNX10 SNX13 SNX18P27 SNX19 SNX27 SNX31 SNX4 SNX5 SNX7 SOBP SOCS3 SOCS5P1 SOCS5P2 SOCS5P5 SOCS6 SOD2 SOD3 SORBS1 SORBS2 SORBS3 SORCS1 SORCS2 SORCS3
SORCS3-AS1 SOX1 SOX1-OT SOX11 SOX13 SOX17 SOX2 SOX2-OT SOX21 SOX5 SOX6 SOX7 SOX9 SP100 SP110 SP2 SP3 SP3P SP4 SP6 SPACA6-AS1 SPACA7 SPAG16 SPART SPART-AS1
SPATA13 SPATA16 SPATA17 SPATA19 SPATA20P1 SPATA31C2 SPATA31D1 SPATA31D2P SPATA4 SPATA6L SPATA8 SPATA8-AS1 SPATS2L SPCS3 SPDEF SPDL1 SPDYC SPEF2 SPEG SPEM1 SPHKAP SPIC SPMAP1 SPMAP2 SPMIP10
SPMIP2 SPMIP3 SPMIP5 SPMIP8 SPNS3 SPOCD1 SPOCK1 SPOCK3 SPON1 SPOPL SPP2 SPPL2C SPRED1 SPRY2 SPRY4 SPSB4 SPTB SPTLC1P2 SPTLC1P3 SPTLC2 SPTLC3 SPTSSA SPX SQOR SRBD1
SRD5A1 SRD5A2 SREK1 SRFBP1 SRGN SRI SRIP1 SRMS SRPK1 SRRM1P2 SRRM2 SRRM4 SRSF10P2 SRSF1P1 SRSF4 SRSF8 SRXN1 SS18 SSBP2 SSH1 SSPN SSPOP SSR1 SSR1P1 SSR1P2
SSTR3 SSTR5-AS1 SSU72L6 SSUH2 SSX2IP ST13P2 ST13P20 ST13P3 ST13P6 ST13P8 ST13P9 ST14 ST18 ST3GAL2 ST6GALNAC2 ST6GALNAC2P1 ST6GALNAC3 ST6GALNAC5 ST6GALNAC6 ST7 ST8SIA2 ST8SIA4 ST8SIA5 ST8SIA6 ST8SIA6-AS1
STAB2 STAC STAG3L4 STAP1 STARD3 STARD3NL STARD4-AS1 STARD7-AS1 STARP1 STATH STEAP2-AS1 STEAP3 STEAP4 STH STIM1 STIM2 STK24 STK32B STK33 STK33P1 STK39 STMN1P2 STMN3 STMN4 STOM
STOML2 STON1-GTF2A1L STPG2 STRIP2 STXBP2 STXBP3 STXBP4 STXBP5-AS1 STXBP5L STXBP6 STYK1 STYXL2 SUB1 SUCLA2P2 SUCLG2 SUCLG2P2 SUGCT SULT2A1 SUMF1 SUMO1P1 SUMO1P2 SUMO1P5 SUMO2P11 SUMO2P2 SUMO2P6
SUN2 SUPT20H SUPT3H SUPV3L1 SURF6 SUSD4 SV2B SVEP1 SVIL2P SWINGN SYBU SYCP2 SYK SYN2 SYN3 SYNDIG1 SYNE1 SYNE3 SYNGR1 SYNGR2 SYNPO2 SYNPR SYNPR-AS1 SYT1 SYT11
SYT16 SYT3 SYT4 SYT6 SYT9 TAAR1 TAAR2 TAB2 TAC1 TACC1 TACC1P1 TACC2 TACR1 TADA1 TADA3 TAF1B TAF2 TAF9P3 TAFA1 TAFA2 TAFA4 TAFA5 TAGAP TAGLN2 TANC1
TANC2 TANGO6 TANK TAOK1 TAOK2 TAP2 TARBP1 TARDBPP1 TARDBPP2 TARID TARS1 TARS2P1 TAS1R2 TAS2R1 TAS2R2 TAS2R38 TASOR TASP1 TBC1D1 TBC1D10C TBC1D12 TBC1D13 TBC1D15 TBC1D19 TBC1D21
TBC1D22A TBC1D22A-AS1 TBC1D2B TBC1D30 TBC1D31 TBC1D32 TBC1D4 TBC1D5 TBC1D9 TBCB TBCD TBK1 TBL1XR1 TBPL2 TBR1 TBX18 TBX20 TBX3 TBX4 TBX5 TBX5-AS1 TCAIM TCAP TCEA3 TCERG1
TCERG1L TCF12 TCF15 TCF4 TCF7 TCF7L1 TCIM TCL1A TCL6 TCOF1 TCP10L2 TCP10L3 TCP11 TCP1P1 TCP1P3 TCTN2 TDRD10 TDRD15 TDRD5 TDRD7 TECPR2 TECRL TECRP2 TECTA TECTB
TEKT3 TELO2 TENM2 TENM3 TENM4 TENT4A TENT5A TENT5C TEP1 TERF1P3 TERF2IP TES TET1P1 TET2 TEX15 TEX2 TEX26-AS1 TEX29 TEX44 TEX47 TEX55 TF TFAP2A TFCP2 TFCP2L1
TFDP1P1 TFEC TG TGFA TGFA-IT1 TGFB2 TGFB3 TGFBI TGFBR2 TGFBR3 TGM3 TGM6 THA1P THAP12 THAP12P2 THAP12P5 THAP12P9 THAP6 THBS1 THBS2 THEM4 THEM5 THNSL2 THOC3 THRAP3P1
THRB THSD4 THSD7A THSD7B THUMPD2 THUMPD3 TIAM1 TIAM2 TIE1 TIGAR TIGD2 TIGD4 TIGD6 TIMCC TIMELESS TIMM21 TIMP3 TIMP4 TINCR TIPE3 TJP1 TJP2 TLCD4 TLCD4-RWDD3 TLE1
TLL1 TLR12P TLR2 TLR3 TLR4 TLX1 TLX2 TM2D1 TM4SF18 TM4SF5 TM9SF3 TMC2 TMC3 TMC4 TMC5 TMCC1 TMCC1-DT TMCC1P1 TMCO5A TMCO5B TMED8 TMEFF2 TMEM106B TMEM108 TMEM114
TMEM117 TMEM123 TMEM130 TMEM131L TMEM132B TMEM132C TMEM132D TMEM132E TMEM132E-DT TMEM135 TMEM14A TMEM14B TMEM14C TMEM14EP TMEM154 TMEM163 TMEM178A TMEM178B TMEM18 TMEM182 TMEM184C TMEM192 TMEM196 TMEM200A TMEM200C
TMEM212 TMEM215 TMEM225 TMEM229A TMEM232 TMEM233 TMEM247 TMEM248P1 TMEM252 TMEM256P1 TMEM259 TMEM26 TMEM266 TMEM273 TMEM33 TMEM38A TMEM38B TMEM39B TMEM41B TMEM45B TMEM50A TMEM51-AS1 TMEM68 TMEM71 TMEM74
TMEM79 TMEM92 TMEM97P2 TMIE TMPRSS11F TMPRSS11GP TMPRSS15 TMPRSS2 TMPRSS5 TMSB4XP8 TMTC1 TMTC2 TMX1 TNF TNFAIP3 TNFRSF13B TNFRSF17 TNFRSF19 TNFRSF1B TNFRSF21 TNFRSF25 TNFSF11 TNFSF15 TNIK TNKS
TNNI1 TNNI3K TNP1 TNPO1 TNRC6B TNS3 TNXB TOGARAM1 TOGARAM2 TOMM20 TOMM22P4 TOMM22P5 TOMM22P6 TOMM40L TOP1 TOP1P1 TOP1P2 TOP6BL TOPAZ1 TOPBP1 TOPORSLP TOR4A TOX TOX2 TOX3
TOX4P1 TP53I11 TP63 TPBG TPD52 TPH2 TPM1 TPM3P8 TPM3P9 TPM4 TPO TPRA1 TPRG1 TPRG1-AS2 TPT1P9 TPTE2P6 TRA-AGC15-1 TRA-TGC10-1 TRA2A TRA2B TRABD2B TRAC TRAF3IP2-AS1 TRAF6 TRAK1
TRAM1 TRANK1 TRAPPC12 TRAPPC2P2 TRAPPC9 TRC-GCA14-1 TRC-GCA2-1 TRC-GCA5-1 TRC-GCA6-1 TRD-GTC2-6 TRDN TRE-CTC12-1 TRE-CTC14-1 TRE-CTC16-1 TRERF1 TRH TRH-GTG1-2 TRH-GTG1-9 TRHDE TRHDE-AS1 TRHR TRI-AAT12-1 TRIB1 TRIM22 TRIM24
TRIM26 TRIM31 TRIM33 TRIM38 TRIM41 TRIM42 TRIM60P13 TRIM60P18 TRIM65 TRIM67 TRIM7 TRIM9 TRIML2 TRIO TRK-TTT1-1 TRK-TTT15-1 TRK-TTT17-1 TRK-TTT2-1 TRK-TTT7-1 TRM-CAT1-1 TRM-CAT2-1 TRMT10B TRMT61B TRMT9B TRN-GTT2-4
TRNT1 TRP-AGG2-2 TRP-AGG5-1 TRP-GGG1-1 TRP-TGG2-1 TRPA1 TRPC4 TRPC6 TRPM2 TRPM3 TRPS1 TRPV3 TRQ-CTG1-3 TRQ-TTG4-1 TRQ-TTG9-1 TRR-CCG1-2 TRSUP-CTA3-1 TRT-CGT1-1 TRUB1 TRW-CCA3-3 TRY-GTA12-1 TRY-GTA3-1 TRY-GTA6-1 TSC22D2 TSEN15
TSEN2 TSEN2P1 TSG1 TSGA13 TSHZ1 TSHZ2 TSHZ3 TSKU TSLP TSN TSNAX-DISC1 TSPAN11 TSPAN12 TSPAN15 TSPAN16 TSPAN18 TSPAN2 TSPAN5 TSPAN8 TSPAN9 TSPEAR TSPOAP1 TSPOAP1-AS1 TTC19 TTC23L
TTC28 TTC28-AS1 TTC29 TTC41P TTC4P1 TTC5 TTC6 TTC7A TTC7B TTC9 TTLL2 TTLL5 TTLL8 TTLL9 TTYH1 TUBA3C TUBAP1 TUBB4BP7 TUBB6P1 TUBB7P TUBBP3 TUBBP9 TUFM TUNAR TUSC1
TUSC3 TVP23B TVP23BP1 TWIST2 TXNDC12 TXNDC16 TXNDC8 TXNIP TXNL1 TXNL1P1 TXNP2 TXNP3 TXNRD1 TXNRD2 TXNRD3 TYMSOS TYR TYW1B TYW3 TYW5 UACA UBA52P1 UBA52P7 UBA52P9 UBAP2L
UBASH3B UBBP1 UBE2CP4 UBE2D3 UBE2E1 UBE2E2 UBE2E3 UBE2F-SCLY UBE2N UBE2QL1 UBE2T UBE2U UBE2V1P1 UBE2V1P2 UBE2W UBE2WP1 UBE3A UBE3C UBE3D UBL4B UBL5P1 UBL5P3 UBN1 UBN2 UBR2
UBTD1 UBXN2A UBXN2B UCK1 UCP1 UFM1 UFSP2 UGDH UGDH-AS1 UGP2 UGT1A10 UGT1A6 UGT1A7 UGT1A8 UGT1A9 UGT8 UHMK1 UHRF1 UHRF2 ULBP2 ULBP3 ULK4 UMAD1 UMOD UNC13A
UNC13B UNC13C UNC13D UNC5B UNC5CL UNC93A UNCX UNGP1 UNGP2 UNQ6494 UPK1B UPP2 UQCRHP1 UQCRHP4 UQCRQ USH2A USP1 USP12 USP13 USP19 USP31 USP38 USP41P USP44 USP6NL
USP8 UST UTP25 UTRN VAC14 VAPA VAPB VARS1 VAT1L VAV1 VAV2 VAV3 VAV3-AS1 VCAN VDAC1 VDAC1P12 VDAC1P5 VDAC1P7 VDAC3P1 VENTXP3 VENTXP4 VENTXP7 VEPH1 VEZF1P1 VEZT
VGLL3 VGLL4 VIM VIM-AS1 VIP VIRMA VIT VLDLR-AS1 VN1R102P VN1R14P VN1R17P VN1R39P VN1R41P VN1R42P VN1R43P VN1R53P VN1R55P VN1R57P VN1R73P VN1R88P VN1R89P VN1R99P VN2R1P VN2R20P VN2R3P
VNN2 VPS13A VPS13C VPS25 VPS25P1 VPS26A VPS26C VPS41 VPS4B VPS50 VPS53 VPS54 VPS8 VRK1 VRK2 VSTM2A-OT1 VSX1 VSX2 VTCN1 VTI1A VWA3B VWC2 VWC2L VWDE VWF
VXN WARS1 WARS2P1 WASHC3 WASHC4 WBP11P1 WBP1L WBP2P1 WDFY3-AS2 WDHD1 WDR11-DT WDR25 WDR27 WDR38 WDR41 WDR43 WDR49 WDR64 WDR70 WDR72 WDR89 WFDC1 WIF1 WIPF1 WIPI1
WLS WNT11 WNT2 WNT3A WNT5A WNT7B WNT8A WRNIP1 WSB2 WSCD1 WSCD2 WT1 WWC1 WWOX WWP2 WWTR1 WWTR1-AS1 XDH XIRP2 XKR4 XPOTP1 XPR1 XRCC1 XRCC2 XRCC4
XRCC6P1 XRCC6P3 XRN1 XTBD1P3 XXYLT1 XYLB XYLT1 XYLT2 YAP1P1 YARS2 YBX1P1 YBX1P3 YBX3 YDJC YIF1A YIPF2 YIPF4 YIPF5 YIPF7 YPEL2 YRDCP3 YTHDC2 YTHDF1P1 YTHDF2 YWHAB
YWHABP1 YWHAEP1 YWHAEP5 YWHAG YWHAH YWHAH-AS1 YWHAQ YWHAQP1 YWHAQP3 YWHAQP9 YWHAZP1 YWHAZP2 YWHAZP5 ZAN ZBED3-AS1 ZBP1 ZBTB16 ZBTB18 ZBTB20 ZBTB21 ZBTB34 ZBTB4 ZBTB40 ZBTB41 ZBTB43
ZBTB46 ZBTB49 ZBTB7C ZBTB8A ZBTB8B ZC3H11B ZC3H11D ZCCHC14 ZCCHC24 ZCCHC4 ZCCHC7 ZCCHC8 ZDHHC16 ZDHHC17 ZDHHC20 ZDHHC20P1 ZDHHC7 ZDHHC8BP ZEB2P1 ZFAND2A ZFAND6 ZFAT ZFAT-AS1 ZFHX3 ZFHX4
ZFP36L1 ZFP42 ZFP57 ZFP69 ZFP90 ZFPM2 ZFYVE27 ZFYVE9 ZFYVE9P2 ZKSCAN3 ZKSCAN4 ZMAT3 ZMAT4 ZMIZ1 ZMIZ1-AS1 ZMYM2 ZMYND15 ZMYND8 ZNF10 ZNF101P1 ZNF106 ZNF107 ZNF133 ZNF138 ZNF143
ZNF148 ZNF16 ZNF169 ZNF174 ZNF175 ZNF184 ZNF19 ZNF20 ZNF217 ZNF22 ZNF23 ZNF236 ZNF252P ZNF266 ZNF268 ZNF276 ZNF277 ZNF280D ZNF295-AS1 ZNF299P ZNF30 ZNF300 ZNF304 ZNF319 ZNF324
ZNF324B ZNF326 ZNF354B ZNF37A ZNF385A ZNF385B ZNF397 ZNF404 ZNF407 ZNF415 ZNF423 ZNF432 ZNF433 ZNF436-AS1 ZNF45 ZNF469 ZNF485 ZNF507 ZNF516 ZNF519 ZNF521 ZNF536 ZNF540 ZNF547 ZNF548
ZNF565 ZNF595 ZNF597 ZNF600 ZNF608 ZNF613 ZNF614 ZNF615 ZNF616 ZNF618 ZNF620 ZNF621 ZNF627 ZNF641 ZNF646P1 ZNF649 ZNF654 ZNF663P ZNF664-FAM101A ZNF667 ZNF670-ZNF695 ZNF680 ZNF695 ZNF702P ZNF703
ZNF706 ZNF736 ZNF74 ZNF761 ZNF77 ZNF787 ZNF788P ZNF792 ZNF8 ZNF800 ZNF804A ZNF813 ZNF831 ZNF841 ZNF848P ZNF891 ZNF90P3 ZNF968P ZNRD2 ZNRD2-DT ZNRF4 ZP3RP ZP4 ZPLD1 ZRANB1
ZRANB2-DT ZRANB3 ZSCAN12 ZSCAN22 ZSCAN23 ZSCAN25 ZSCAN32 ZSWIM2 ZSWIM5P3 ZWINT ZXDC ZYG11AP1 ZZEF1
